Organism: Homo sapiens
Source: DSigDB
Evidence: kinase inhibitor profiling, MRC panel

Targets (2):
- AURKA (aurora kinase A): 5.0% of control activity at 10.00uM
- CHEK2 (checkpoint kinase 2): 9.0% of control activity at 10.00uM

Compound: LRRK2-IN1
